Transcription factor: ZBTB1 (zinc finger and BTB domain containing 1)
Species: Homo sapiens
Database: ChEA3 tissue library, lung
Content: genes co-expressed with the factor in samples of this tissue

Co-expressed genes (300):
CXCR4, PTPN22, RASA2, CD53, SLA, IKZF1, DOCK2, SAMSN1, EVI2A, HCLS1, PTPRC, RAB8B, PTGER4, IL10RA, DEF6, CLK1, SARAF, BTG1, RBL2, BMAL1, PARP8, LCP1, ARHGAP9, RNF19A, DOCK10,
GNG2, RASAL3, DOCK11, BTN3A1, PDE4B, MSL2, RASGRP1, TENT2, CDC14A, IL7R, ITGAL, PIK3R1, TANK, TTC13, PIK3R5, TNFAIP3, RNF149, PIK3IP1, MGAT4A, ZNF800, CD48, BCL11B, ITGA4, RASSF5, MSL3,
STAT4, INPP5D, MORC3, ZNF654, P2RY10, IKZF5, SPATA13, ARAP2, KDM4C, RNF166, GPRIN3, RGS1, ACAP1, CD69, SNRK, ARHGEF6, EMB, ICOS, CYLD, ZAP70, GBP5, SASH3, TSC22D3, CEP85L, RORA,
TBC1D10C, LDLRAD4, STK17B, ITK, RP11-1094M14.8, ZNF831, FYN, ARHGAP45, CBLB, HECA, LCP2, PLCL2, ADGRE5, RNF139, IL21R, NLRC5, RAPGEF6, CYTH1, ITSN2, CAMK4, LSP1, PDE7A, IL18RAP, CD96, ERAP1,
ZFP36L2, RP11-686D22.10, JAML, KBTBD2, CNOT6L, AC013264.1, NR4A2, GMIP, CYFIP2, LPXN, B3GNT2, PTK2B, TXNIP, LNPEP, ARID5A, ZNF331, PARVG, SP140, TUT7, ARHGAP30, ID2, TMC8, APBB1IP, SFMBT2, SH2D2A,
KCNAB2, DENND1C, AGTPBP1, PTPN4, ATF2, RLF, TAGAP, PSTPIP1, PPM1B, FAM13B, HERPUD2, TMEM131L, PPP2R5C, S1PR4, SELPLG, SMAP2, ARHGAP25, TOPORS, IL16, R3HCC1L, TOR1AIP1, P2RY8, NLRC3, GPR65, TRAT1,
CDK17, STAT5A, ELF1, TRAF3IP3, UBASH3A, SNX20, MAP4K1, LAPTM5, RCSD1, IRF4, SMG1P2, ABHD3, MYO1G, ARHGEF3, KLHL28, FBXL5, IL2RB, TOMM20P2, PRKCH, JAK1, TRBC1, PPP1R16B, PNRC2, ELMO2, EVI2B,
LRRC8C, WAPL, BTAF1, UBE2D3, PNRC1, GAB3, ITGB7, CYTIP, RP11-75L1.2, CELF2, TAP1, FGD3, GFI1, GIT2, GPBP1, CLEC2D, INPP4A, TNFSF8, CSGALNACT2, PRDM2, DUSP2, AKNA, SACM1L, KLF12, MAT2B,
FAS, IL2RG, CCR5, STK10, ICAM3, CASP8, RIPK3, GPR171, RESF1, MDFIC, HBP1, CORO1A, SERINC1, SYTL3, SESN1, ITGB2, SH2D1A, LEPROTL1, SLC71A1, CRTAM, IL18R1, KMT2E, PTPN7, PDCD1, ABHD13,
DOCK8, GPR183, CCL4, PREX1, MAP3K8, TENT5C, ALOX5AP, CD5, FGFR1OP2, SETX, IPCEF1, RNF38, PRDM1, CD200R1, NFATC2, BCL2L11, SKAP1, CHST11, C21orf91, MCUB, AOAH, CHD1, KBTBD8, ATXN7, CXorf65,
CD247, SMCHD1, INTS6L, BTN3A3, SP4, TMF1, BTG1P1, NCKAP1L, CNTRL, CXCR6, CDC42SE2, STIM2, IL27RA, ATF7IP, LIMD2, MYO1F, PPP4R3A, TCF7, CCSER2, TRBC2, DNAJB14, DENND1B, ERCC5, ROCK1, TNFRSF1B,
CCNH, CREM, TNKS2, MYNN, FNBP1, APOBEC3H, JAK3, SOS2, LATS1, MAP3K2, LCK, RNASET2, CENPC, CEP120, ANKRD44, RASSF1, GBP2, TRAF1, PIK3CG, FCMR, PDCD4, RHOH, PPM1M, GPR174, KLRC4
